Organism: Caenorhabditis elegans
Source: WormBase phenotype annotations

Genes whose perturbation gives this phenotype (2):
- ceh-10 (Homeobox protein ceh-10): (allele) WB:WBVar00249805
- polq-1 (DNA polymerase theta): (allele) WB:WBVar00249805

Phenotype: male pigmentation variant
Males exhibit variations in the accumulation or expression of biochromes or any other substances that alter transparency/translucency of the organism compared to control animals.
Identifier: WBPhenotype:0000963
Parent terms: is a organism pigmentation phenotype; is a male morphology variant
